regulation of gene expression (GO:0010468)
Caenorhabditis elegans, WormEnrichr library GO Biological Process AutoRIF Predicted zscore

Set type: genes predicted for the term from their co-expression with genes already linked to it

Genes (200):
abts-3, acy-1, aex-3, arcp-1, atgp-1, B0198.3, bam-2, bug-1, C26D10.6, C29H12.6, cab-1, cal-4, camt-1, ccb-1, cdh-1, cdka-1, cest-19, cfi-1, cha-1, che-12, ckr-2, clh-2, clip-1, cmk-1, cpna-5,
daf-5, dgk-1, dgk-3, dgk-5, DH11.5, dlk-1, dmsr-1, dmsr-8, dop-2, dop-5, dyn-1, egl-10, egl-19, egl-2, egl-8, exc-7, exp-2, F10E7.9, F20D6.8, F21D12.3, F28C1.3, F28E10.1, F32B5.7, F54G2.1, fmil-1,
frm-3, frm-8, gar-2, gbb-1, gbb-2, gfrl-1, glb-24, glb-25, glc-3, gpa-7, gpcp-1, H01G02.3, H10E21.5, H11E01.3, hda-4, hif-1, ida-1, ilcr-1, inx-1, jac-1, jip-1, jnk-1, jph-1, K05F1.6, K09F5.6,
kcc-2, kcnl-1, kin-1, kin-2, kin-29, klp-4, kvs-3, lad-2, lec-3, lev-10, lgc-39, lim-9, lin-14, lin-59, madd-4, marc-5, mec-1, mfsd-6, mig-39, mpz-1, nca-2, ncx-4, nep-11, nep-21, nep-26,
nhr-1, nhr-3, nhr-88, nlg-1, nlp-14, nlp-8, nlr-1, npr-28, nrsn-1, nrx-1, nssp-70, olrn-1, par-1, pde-1, pde-3, pde-4, pdfr-1, pghm-1, pitp-1, plc-1, plx-2, prhg-1, ptl-1, ptp-1, ptp-3,
qui-1, rab-3, rbf-1, rgs-6, rhgf-1, rig-3, rimb-1, rpm-1, rpy-1, sad-1, sbt-1, seb-3, sipa-1, slo-1, slo-2, sma-9, snt-4, sol-1, srsy-2, syd-1, syg-1, T12A7.2, T13H5.1, T28D6.4, T28D6.5,
tag-180, tax-6, tba-5, tmc-1, toe-4, tom-1, tpa-1, trk-1, trp-2, tub-2, twk-17, twk-2, tyra-3, unc-1, unc-10, unc-103, unc-104, unc-13, unc-14, unc-16, unc-18, unc-2, unc-36, unc-41, unc-43,
unc-44, unc-49, unc-51, unc-53, unc-58, unc-7, unc-70, unc-73, unc-77, unc-79, unc-80, unc-9, VM106R.1, W03G11.4, xbx-5, Y43F8C.3, Y54G2A.26, Y64G10A.7, Y73F8A.5, zag-1, ZC581.9, zfh-2, zfp-1, ZK265.7, zoo-1
